Organism: Danio rerio
Source: FishEnrichr library GO Biological Process GeneRIF
Set type: genes linked to the term through PubMed papers that mention both

Genes (12):
- agt (angiotensinogen)
- ap1b1 (adaptor related protein complex 1 subunit beta 1)
- atp1a1a.1 (ATPase Na+/K+ transporting subunit alpha 1a, tandem duplicate 1)
- atp6v1aa (ATPase H+ transporting V1 subunit Aa)
- edn1 (endothelin 1)
- ednraa (endothelin receptor type Aa)
- foxo1a (forkhead box O1 a)
- ppp3ca (protein phosphatase 3, catalytic subunit, alpha isozyme)
- prl (prolactin)
- slc12a10.2 (solute carrier family 12 member 10, tandem duplicate 2)
- slc4a4a (solute carrier family 4 member 4a)
- trim63a (tripartite motif containing 63a)

Gene list: sodium ion transport (GO:0006814)
